# SBC-3

Organism: Homo sapiens
Source: Harmonizome dataset COSMIC Cell Line Gene Mutation Profiles
Set type: cell line
Association: gene-cell line associations by mutation of gene in cell line
Measurement: gene mutation by data aggregation

cell line derived from lung (Catalogue of Somatic Mutations In Cancer)

Genes (590):
A4GNT, ABCA13, ABCA2, ABCA6, ABCB4, ABCC11, ABCC2, ABCE1, ACAN, ACTN3, ADAMTS10, ADGRA3, ADGRE1, ADGRE2, ADGRF1, ADGRG1, ADGRL2, ADGRV1, ADH5, ADM2, AEBP1, AFAP1L1, AFF1, AHNAK, AHNAK2,
AKAP13, ALAS1, ALMS1, ALOX12B, AMOTL1, AMPD3, ANK2, ANKFY1, ANKRD1, ANKRD17, ANKRD20A1, ANKRD26, ANKRD30A, ANKRD30BL, ANKRD36, ANKS1A, ANO4, AP2A1, APAF1, APEH, APOA4, APOL5, AQP7, ARHGAP12, ARHGAP23,
ARHGAP32, ARHGAP35, ARHGEF17, ARHGEF2, ARHGEF3, ARMC9, ARSJ, ASTN2, ATG4C, ATL1, ATP1A3, ATP2A2, ATP2A3, ATP6V0E1, ATP6V1C1, ATR, ATXN3, AXDND1, BAIAP2L2, BBS2, BCAM, BCL9, BCLAF1, BLM, BOD1L1,
BRD1, BSN, BTBD7, BTC, C1QTNF2, C8A, CALHM3, CAMK2G, CASP3, CATSPERB, CATSPERT, CC2D2A, CCDC106, CCDC15, CCDC180, CCDC22, CCDC27, CCNF, CD8A, CDC34, CDH18, CDH19, CDK18, CDKL4, CENPF,
CEP250, CETP, CFAP65, CFAP70, CGB5, CHRNE, CHST15, CLCNKB, CLDN18, CLIP4, CLSPN, CLSTN2, CNTNAP2, COL11A1, COL11A2, COL12A1, COL28A1, COL4A6, CORIN, CPAMD8, CPAP, CPNE2, CPNE8, CRACD, CRB1,
CRTC1, CSH1, CSHL1, CSMD1, CSNK1A1L, CSTF2T, CT47B1, CTAG2, CTDP1, DCDC1, DCLRE1B, DDX11, DEFA3, DENND4B, DENND6A, DGKD, DHRS7B, DIDO1, DISP2, DLGAP2, DLGAP5, DMBT1, DNAH3, DNAH7, DNAH9,
DOCK6, DOP1A, DOP1B, DPP10, DRAM2, DRC7, DTX3, DZIP3, E2F7, ECH1, EGR1, EHBP1L1, EIF2AK4, ELL2, EML3, ENTPD4, EPN3, EPPK1, ETV6, EXOC7, FAM120B, FAM182B, FANCD2, FANCM, FANK1,
FBXL15, FGFR2, FLJ34521, FMO6P, FNIP1, FSIP2, FZD3, FZR1, GAA, GABRR2, GAN, GARNL3, GAS2L1, GIGYF1, GIPR, GK2, GLB1, GLDC, GLI1, GLI2, GLS, GMPR, GOLGA4, GPC1, GPR151,
GPR158, GPR63, GPSM1, GPT2, GRIK3, GRM2, GRM3, GSAP, GSDMC, GYS1, H2BC21, HABP2, HCN3, HDGFL1, HEATR1, HEATR5B, HELZ, HERC2, HIPK3, HLA-C, HLA-DRA, HMGCL, HOXA2, HSPB2, HTN1,
HYDIN, HYOU1, ICAM4, ID1, IFT70A, IGF2-AS, IGFN1, IL10RA, IL17A, IL2RB, INCENP, ING1, INPP1, INTS1, INTS5, IQCE, IRAK2, IRF7, IRS1, ITGA10, ITGAX, JCAD, JOSD1, KCNA10, KCNB2,
KCNRG, KCTD17, KDM2A, KDSR, KIF14, KIF2A, KIF6, KIR2DL3, KIT, KLB, KLHL29, KLHL30, KMT2C, KPNA2, KPNA5, KRT13, LAMB2, LAMP3, LARP4B, LARP7, LDLR, LENG1, LILRB1, LILRB5, LMCD1,
LPA, LRRC7, LRRIQ3, LSG1, LTBP3, MAGEA1, MAGEB18, MAK, MAML2, MAP1B, MAP1S, MAP2, MAP3K21, MAPK9, MARVELD2, MAST4, MATN4, MAU2, MCCC1, MCF2L, MCL1, MCM2, MCPH1, MCU, MEF2D,
MEGF6, MELK, MGAM, MKS1, MMP10, MMP19, MMS22L, MPEG1, MPL, MROH2A, MROH2B, MROH7, MRPS18A, MS4A10, MT1B, MUC12, MUC19, MUC4, MUC6, MUCL3, MVD, MYCN, MYL2, MYL6B, MYLK,
MYO15A, MYO16, MYO1A, MYOM3, NBEA, NCKAP1L, NCOR2, NDUFS4, NEB, NEO1, NFS1, NFX1, NFXL1, NIBAN3, NLRP14, NLRP8, NMBR, NNMT, NOP14, NOS1, NPC1L1, NRBP1, NRF1, NRP1, NRXN3,
NSD2, NTRK3, NUDT18, NUP85, NXPE1, OAZ1, OBP2B, OBSCN, OGT, OR10Q1, OR1S1, OR2AG1, OR2B2, OR4B1, OR4X2, OR51J1, OR52R1, OR5P3, OR8B4, OTOG, OTOP2, OVOL1, P4HB, PAPLN, PARP1,
PARP14, PCDHB2, PCDHB6, PCNX1, PDCL3, PDS5A, PDXK, PGLYRP1, PHC1, PHIP, PHKA2, PHRF1, PHYKPL, PI4KA, PIGY, PIK3CG, PIP5K1C, PIWIL3, PKD1L2, PKHD1, PKN1, PKP2, PLA2G4E, PLEC, PLEKHA7,
PLEKHD1, PLEKHG5, PLEKHH1, PLEKHM1, PLG, PLIN1, PLXNA1, PMFBP1, POLE3, POLR1C, POMT1, POP4, POU4F1, PPARG, PPP2R5D, PPP6R1, PPP6R2, PRF1, PRICKLE1, PRMT8, PRR14L, PRSS38, PSD3, PSG9, PSMB3,
PSMC6, PTCH1, PTPN13, RABGGTA, RAD51C, RAI14, RANBP9, RAPGEF1, RASSF4, RBM14, RBM20, RBMXL3, RCBTB2, RERE, RETSAT, RNASE8, RNPEPL1, RSBN1L, RSPH4A, RTP1, SALL1, SBNO2, SCAF4, SCAI, SCAMP5,
SDR39U1, SELPLG, SEMA5A, SERPINB2, SGK2, SH3PXD2B, SHLD2, SLC18A1, SLC19A2, SLC1A3, SLC26A7, SLC29A3, SLC33A1, SLC33A2, SLC38A8, SLC46A1, SLC5A8, SLC6A11, SLC7A10, SLIT1, SLITRK5, SMYD2, SMYD3, SNX18, SORCS1,
SOWAHB, SPDYE1, SPEG, SPHKAP, SPON1, SPTLC3, SRBD1, STING1, STK32B, STXBP2, SULT2A1, SUSD1, SYNE3, SYNJ1, SYT3, TAAR6, TACC3, TAF6L, TAS1R2, TASOR, TBCD, TCF4, TDH, TDRD12, TDRD3,
TEK, TEP1, TES, TFDP2, TFR2, TGM3, THAP3, TIMD4, TLE1, TLR5, TMEM225, TMEM232, TMEM68, TMPRSS9, TNFRSF21, TNFRSF9, TNFSF11, TNK1, TNS1, TREM2, TRIM51, TRMT2A, TRNT1, TTC39B, TTLL3,
TTLL5, TTN, TTPAL, TTYH1, TUBAL3, TUBB2B, TXLNG, UAP1L1, UBA6, UBE2O, UBXN6, UCP1, UGCG, UGT1A9, UGT2A1, ULK1, UMODL1, UROS, USP31, USP34, USP45, USP49, VARS1, VASH1, VEGFA,
VNN2, VPS13B, VPS13C, VPS8, VRK2, VSTM1, WDFY4, WDR3, WDR53, WDR64, WDR75, WDR81, WDR97, WIF1, WRNIP1, WWC1, YRDC, ZBTB6, ZC3H11A, ZFAND4, ZFP69B, ZFPM2, ZKSCAN2, ZNF181, ZNF227,
ZNF248, ZNF274, ZNF280B, ZNF280D, ZNF285, ZNF292, ZNF304, ZNF462, ZNF546, ZNF646, ZNF799, ZP1, ZSCAN29, ZSCAN31, ZYX
